Syndromic diarrhea ORPHA:84064
Homo sapiens, Enrichr library Orphanet Augmented 2021

Set type: genes associated with a disease
Resource: http://www.orphadata.org/

Genes (102):
- AARS2 (alanyl-tRNA synthetase 2, mitochondrial)
- ABL1 (ABL proto-oncogene 1, non-receptor tyrosine kinase)
- ALDH18A1 (aldehyde dehydrogenase 18 family member A1)
- ANKRD52 (ankyrin repeat domain 52)
- ASCC3 (activating signal cointegrator 1 complex subunit 3)
- BAZ1B (bromodomain adjacent to zinc finger domain 1B)
- BLTP2 (bridge-like lipid transfer protein family member 2)
- BTAF1 (B-TFIID TATA-box binding protein associated factor 1)
- CAND1 (cullin associated and neddylation dissociated 1)
- CANX (calnexin)
- CAPRIN1 (cell cycle associated protein 1)
- CHD4 (chromodomain helicase DNA binding protein 4)
- CHD8 (chromodomain helicase DNA binding protein 8)
- CKAP5 (cytoskeleton associated protein 5)
- CLTC (clathrin heavy chain)
- CMTR1 (cap methyltransferase 1)
- CNOT1 (CCR4-NOT transcription complex subunit 1)
- COG4 (component of oligomeric golgi complex 4)
- COPA (coat protein complex I subunit alpha)
- COPB1 (coat protein complex I subunit beta 1)
- COPG1 (coat protein complex I subunit gamma 1)
- CUL7 (cullin 7)
- DDB1 (damage specific DNA binding protein 1)
- DDX42 (DEAD-box helicase 42)
- DHX15 (DEAH-box helicase 15)
- DHX9 (DExH-box helicase 9)
- DYNC1H1 (dynein cytoplasmic 1 heavy chain 1)
- ECPAS (Ecm29 proteasome adaptor and scaffold)
- EDC4 (enhancer of mRNA decapping 4)
- EEF2 (eukaryotic translation elongation factor 2)
- EIF3A (eukaryotic translation initiation factor 3 subunit A)
- ELAC2 (elaC ribonuclease Z 2)
- ELP1 (elongator acetyltransferase complex subunit 1)
- EPRS1 (glutamyl-prolyl-tRNA synthetase 1)
- ESYT1 (extended synaptotagmin 1)
- FAN1 (FANCD2 and FANCI associated nuclease 1)
- FKTN (fukutin)
- GANAB (glucosidase II alpha subunit)
- GBF1 (golgi brefeldin A resistant guanine nucleotide exchange factor 1)
- GCN1 (GCN1 activator of EIF2AK4)
- GTF2I (general transcription factor IIi)
- GTF3C1 (general transcription factor IIIC subunit 1)
- HDLBP (high density lipoprotein binding protein)
- HEATR1 (HEAT repeat containing 1)
- HECTD1 (HECT domain E3 ubiquitin protein ligase 1)
- HMGXB3 (HMG-box containing 3)
- HUWE1 (HECT, UBA and WWE domain containing E3 ubiquitin protein ligase 1)
- HYOU1 (hypoxia up-regulated 1)
- IARS1 (isoleucyl-tRNA synthetase 1)
- IARS2 (isoleucyl-tRNA synthetase 2, mitochondrial)
- ICE1 (interactor of little elongation complex ELL subunit 1)
- IPO7 (importin 7)
- IPO8 (importin 8)
- KDM4A (lysine demethylase 4A)
- KPNB1 (karyopherin subunit beta 1)
- LARS1 (leucyl-tRNA synthetase 1)
- LARS2 (leucyl-tRNA synthetase 2, mitochondrial)
- LMAN1 (lectin, mannose binding 1)
- LRPPRC (leucine rich pentatricopeptide repeat containing)
- MBTPS1 (membrane bound transcription factor peptidase, site 1)
- MCM3AP (minichromosome maintenance complex component 3 associated protein)
- MTOR (mechanistic target of rapamycin kinase)
- MTREX (Mtr4 exosome RNA helicase)
- NEURL4 (neuralized E3 ubiquitin protein ligase 4)
- NUMA1 (nuclear mitotic apparatus protein 1)
- NUP133 (nucleoporin 133)
- NUP153 (nucleoporin 153)
- NUP188 (nucleoporin 188)
- NUP205 (nucleoporin 205)
- PDCD11 (programmed cell death 11)
- PDS5A (PDS5 cohesin associated factor A)
- PIK3R4 (phosphoinositide-3-kinase regulatory subunit 4)
- POLR2B (RNA polymerase II subunit B)
- PRKDC (protein kinase, DNA-activated, catalytic subunit)
- PRPF8 (pre-mRNA processing factor 8)
- RALGAPB (Ral GTPase activating protein non-catalytic subunit beta)
- RANBP2 (RAN binding protein 2)
- RANBP6 (RAN binding protein 6)
- SEC24C (SEC24 homolog C, COPII component)
- SKIC2 (SKI2 subunit of superkiller complex)
- SKIC3 (SKI3 subunit of superkiller complex)
- SLC39A7 (solute carrier family 39 member 7)
- SMARCAD1 (SNF2 related chromatin remodeling ATPase with DExD box 1)
- SMG5 (SMG5 nonsense mediated mRNA decay factor)
- SND1 (staphylococcal nuclease and tudor domain containing 1)
- SNRNP200 (small nuclear ribonucleoprotein U5 subunit 200)
- STT3B (STT3 oligosaccharyltransferase complex catalytic subunit B)
- SUN1 (Sad1 and UNC84 domain containing 1)
- TPR (translocated promoter region, nuclear basket protein)
- TRIP12 (thyroid hormone receptor interactor 12)
- TRPC4AP (transient receptor potential cation channel subfamily C member 4 associated protein)
- UBE3C (ubiquitin protein ligase E3C)
- UBR4 (ubiquitin protein ligase E3 component n-recognin 4)
- UBR5 (ubiquitin protein ligase E3 component n-recognin 5)
- UGGT1 (UDP-glucose glycoprotein glucosyltransferase 1)
- USP24 (ubiquitin specific peptidase 24)
- USP5 (ubiquitin specific peptidase 5)
- VARS1 (valyl-tRNA synthetase 1)
- XPO1 (exportin 1)
- XPO5 (exportin 5)
- XPOT (exportin for tRNA)
- ZMYM3 (zinc finger MYM-type containing 3)
